Organism: Canis lupus familiaris
Source: Gene Ontology annotations
Aspect: molecular function
Evidence codes: IEA electronic annotation

Genes annotated directly (1):
- NOCT (nocturnin): enables, IEA

GO term: NADPH phosphatase activity
Catalysis of the reaction: NADPH + H2O = NADH + hydrogenphosphate.
Identifier: GO:0102757
Parent terms: is a phosphatase activity
